GO term: EP4 subtype prostaglandin E2 receptor binding
Species: Canis lupus familiaris
Database: Gene Ontology annotations
Description: Binding to an EP4 subtype prostaglandin E2 receptor.
Identifier: GO:0031867
Synonyms: prostanoid EP4 receptor binding
Parent terms: is a prostanoid receptor binding
Aspect: molecular function
Evidence codes: IEA electronic annotation

Genes annotated directly (1):
- FEM1A (fem-1 homolog A): enables, IEA
